Gene set: PMC10298087-ijms-24-09830.pdf-0-ZNF17 ZNF17
Species: Homo sapiens
Database: Enrichr library Rummagene transcription factors
Study: PMC10298087
Set type: gene sets mined from supplementary tables of open-access papers
Resource: https://rummagene.com/

Genes (11):
- ZNF124 (zinc finger protein 124)
- ZNF136 (zinc finger protein 136)
- ZNF182 (zinc finger protein 182)
- ZNF184 (zinc finger protein 184)
- ZNF324 (zinc finger protein 324)
- ZNF324B (zinc finger protein 324B)
- ZNF45 (zinc finger protein 45)
- ZNF569 (zinc finger protein 569)
- ZNF670 (zinc finger protein 670)
- ZNF707 (zinc finger protein 707)
- ZNF780A (zinc finger protein 780A)
